positive regulation of colon smooth muscle contraction
Homo sapiens, Gene Ontology annotations

Any process that activates or increases the frequency, rate or extent of colon smooth muscle contraction.

Identifier: GO:1904343
Synonyms: up regulation of colon smooth muscle contraction; up-regulation of colon smooth muscle contraction; upregulation of colon smooth muscle contraction
Parent terms: is a positive regulation of gastro-intestinal system smooth muscle contraction; is a regulation of colon smooth muscle contraction
Regulates: positively regulates colon smooth muscle contraction
Aspect: biological process
Evidence codes: IEA electronic annotation

Genes annotated directly (1):
- KIT (KIT proto-oncogene, receptor tyrosine kinase): involved in, IEA
